Organism: Danio rerio
Source: Alliance of Genome Resources disease annotations
Evidence codes: IEA electronic annotation

Associated genes (1):
- mpz (myelin protein zero): implicated via orthology, IEA based on MPZ (Hsa), Mpz (Mmu)

Disease: Charcot-Marie-Tooth disease type 1B
A Charcot-Marie-Tooth disease type 1 that has material basis in heterozygous mutation in the gene encoding myelin protein zero (MPZ).
Identifier: DOID:0110152
Synonyms: Charcot-Marie-Tooth disease, autosomal dominant, with focally folded myelin sheaths, type 1B; Charcot-Marie-Tooth disease, demyelinating, type 1B; Charcot-Marie-Tooth disease, slow nerve conduction type, linked to Duffy; Charcot-Marie-Tooth disease, type 1B, with focally folded myelin sheaths; Charcot-Marie-Tooth disease, type IB; Charcot Marie Tooth neuropathy, type 1B
Parent terms: is a Charcot-Marie-Tooth disease type 1; is a autosomal dominant disease
